WDHD1
Homo sapiens, Enrichr library Enrichr Submissions TF-Gene Coocurrence

Set type: genes that most often occur with a transcription factor in gene lists submitted by users
Resource: http://amp.pharm.mssm.edu/Enrichr

Genes (299):
ANLN, ANP32E, ARHGAP11A, ASF1B, ASPM, ATAD2, ATAD5, AUNIP, AURKA, AURKB, BARD1, BHLHE40, BIRC5, BLM, BORA, BRCA1, BRCA2, BRIP1, BUB1, BUB1B, CCNA2, CCNB1, CCNB2, CCNE1, CCNE2,
CCNF, CDC20, CDC25A, CDC25C, CDC45, CDC6, CDC7, CDCA2, CDCA3, CDCA4, CDCA5, CDCA7, CDCA7L, CDCA8, CDK1, CDK2, CDKN3, CDT1, CENPA, CENPE, CENPF, CENPH, CENPI, CENPK, CENPM,
CENPN, CENPQ, CENPU, CENPW, CEP55, CHAF1A, CHAF1B, CHEK1, CHEK2, CHTF18, CIP2A, CIT, CKAP2, CKAP2L, CKS1B, CKS2, CLSPN, CSE1L, CTPS1, DBF4, DCK, DDIAS, DDR2, DDX39A, DEK,
DEPDC1, DEPDC1B, DHFR, DIAPH3, DLGAP5, DNA2, DNAJC9, DNMT1, DONSON, DSCC1, DSN1, DTL, DTYMK, DUT, E2F1, E2F2, E2F7, E2F8, ECT2, EME1, ERCC6L, ESCO2, ESPL1, EXO1, EZH2,
FAM111A, FAM111B, FANCA, FANCB, FANCD2, FANCI, FBXO5, FEN1, FIGNL1, FOXM1, GEN1, GINS1, GINS2, GINS3, GINS4, GMNN, GPSM2, GTSE1, H2AX, H2AZ1, HASPIN, HAT1, HELLS, HJURP, HMGB2,
HMGB3, HMMR, HOOK2, INCENP, IQGAP3, KIF11, KIF14, KIF15, KIF18A, KIF18B, KIF20A, KIF20B, KIF22, KIF23, KIF2C, KIF4A, KIFC1, KNL1, KNSTRN, KNTC1, KPNA2, LBR, LMNB1, LMNB2, LRIG1,
LRP8, LRR1, MAD2L1, MASTL, MCM10, MCM2, MCM3, MCM4, MCM5, MCM6, MCM7, MCM8, MELK, MIS18A, MIS18BP1, MKI67, MMS22L, MND1, MSH2, MSH6, MTBP, MTFR2, MTHFD1, MTHFD2, MYBL1,
MYBL2, NASP, NCAPD2, NCAPD3, NCAPG, NCAPG2, NCAPH, NCOA3, NDC1, NDC80, NEIL3, NEK2, NOP56, NOP58, NSD2, NUF2, NUP107, NUP155, NUSAP1, OIP5, ORC1, ORC6, PAICS, PARP1, PARPBP,
PBK, PCLAF, PCNA, PHGDH, PIF1, PIMREG, PKMYT1, PLK1, PLK4, POC1A, POLA1, POLA2, POLD1, POLD3, POLE, POLE2, POLQ, POLR1B, POLR1G, PRC1, PRIM1, PRIM2, PRR11, PSAT1, PSMC3IP,
PSRC1, PTTG1, RACGAP1, RAD18, RAD51, RAD51AP1, RAD54B, RAD54L, RANBP1, RBBP8, RBL1, RCC1, RECQL4, RFC2, RFC3, RFC4, RFC5, RFWD3, RMI2, RNASEH2A, RRM1, RRM2, SACK1D, SASS6, SGO1,
SGO2, SHCBP1, SKA1, SKA3, SKP2, SMC2, SMC4, SPAG5, SPC24, SPC25, SPDL1, STIL, STMN1, TACC3, TCF19, TFRC, TICRR, TIMELESS, TIPIN, TK1, TMEM97, TMPO, TONSL, TOP2A, TOPBP1,
TPX2, TRAIP, TRIM59, TRIP13, TROAP, TTF2, TTK, TUBA1B, TUBB, TYMS, UBE2C, UBE2S, UBE2T, UHRF1, UNG, USP1, VRK1, WDR62, WDR76, WEE1, XRCC2, ZNF367, ZWILCH, ZWINT
